Organism: Rattus norvegicus
Source: Gene Ontology annotations
Aspect: biological process
Evidence codes: IDA direct assay; ISO sequence orthology

Genes annotated directly (1):
- Pdgfb (platelet derived growth factor subunit B): involved in, IDA PMID:19460854; ISO

Further genes annotated to more specific terms (2):
- Pdgfa (platelet derived growth factor subunit A)
- Pdgfrb (platelet derived growth factor receptor beta)

GO term: positive regulation of metanephric mesenchymal cell migration
Any process that activates or increases the frequency, rate or extent of metanephric mesenchymal cell migration.
Identifier: GO:2000591
Parent terms: is a positive regulation of cell migration; is a regulation of metanephric mesenchymal cell migration
Regulates: positively regulates metanephric mesenchymal cell migration
Child terms with annotated genes: positive regulation of metanephric mesenchymal cell migration by platelet-derived growth factor receptor-beta signaling pathway (3)
